# UPF2 (UPF2 regulator of nonsense mediated mRNA decay)

Organism: Homo sapiens
Source: RegNetwork

Targets (1):
- UPF1 (UPF1 RNA helicase and ATPase)
